Set: Actin Filament (GO:0005884)
Species: Homo sapiens
Database: Enrichr library GO Cellular Component 2026
Set type: genes annotated to a Gene Ontology cellular component
Resource: http://www.geneontology.org/

Genes (83):
ABI2, ACKR2, ACTA1, ACTB, ACTBL2, ACTC1, ACTG1, ACTL8, ACTN1, ACTN2, ACTN3, AFAP1, AIF1, AIF1L, AMOT, ANXA1, APC2, ARHGAP6, AVIL, COBL, CORO1A, CORO1B, CORO1C, CORO2A, CORO2B,
CORO6, CORO7, COTL1, CTTN, DIAPH1, DIAPH2, DIAPH3, DMTN, DNAJA3, DYRK1A, EZR, FHDC1, GAS2, GAS2L1, GAS2L2, GJB6, HCK, INF2, IQGAP1, LCP1, LIMA1, LMOD1, LMOD2, LUZP1, MARK2,
MISP, MYO1B, MYO5A, MYO6, MYO9A, MYO9B, PAK1, PALLD, PAWR, PLS1, PLS3, POF1B, POTEE, POTEF, POTEI, POTEJ, RAC1, RAC2, RCSD1, RHOQ, SHROOM4, SPTBN4, TEK, TMOD1, TPM1,
TPM2, TPM3, TPM4, TSC1, TWF1, TWF2, WAS, WIPF1
